# GO0061098 positive regulation of protein tyrosine kinase activity

Organism: Homo sapiens
Source: miEAA, miRWalk GO mature

microRNAs (27):
- hsa-miR-103a-3p
- hsa-miR-10a-5p
- hsa-miR-124-3p
- hsa-miR-125a-5p
- hsa-miR-125b-5p
- hsa-miR-128-3p
- hsa-miR-130b-3p
- hsa-miR-132-3p
- hsa-miR-138-5p
- hsa-miR-146b-3p
- hsa-miR-155-5p
- hsa-miR-15a-5p
- hsa-miR-16-5p
- hsa-miR-181a-5p
- hsa-miR-192-5p
- hsa-miR-193b-3p
- hsa-miR-19b-3p
- hsa-miR-205-5p
- hsa-miR-215-5p
- hsa-miR-22-3p
- hsa-miR-24-3p
- hsa-miR-26b-5p
- hsa-miR-30b-5p
- hsa-miR-34a-5p
- hsa-miR-373-3p
- hsa-miR-375-3p
- hsa-miR-500a-3p
